# 5-aminolevulinate synthase activity

Organism: Saccharomyces cerevisiae S288C
Source: Gene Ontology annotations
Aspect: molecular function
Evidence codes: IBA biological aspect of ancestor; IDA direct assay; IEA electronic annotation; IMP mutant phenotype; RCA reviewed computational analysis

Catalysis of the reaction: glycine + H+ + succinyl-CoA = 5-aminolevulinate + CO2 + CoA.

Genes annotated directly (1):
- HEM1 (5-aminolevulinate synthase): enables, IMP PMID:24173275; IMP PMID:323256; IDA PMID:6381051; IMP PMID:7035824; 4 more

Identifier: GO:0003870
Parent terms: is a N-succinyltransferase activity
